HOXB7 (homeobox B7)
Homo sapiens, ChEA3 tissue library, pancreas

Content: genes co-expressed with the factor in samples of this tissue

Co-expressed genes (300):
MELK, BIRC5, KIF23, CENPI, RACGAP1, KIF4A, NCAPH, SPDL1, CIP2A, TYMS, AURKA, HJURP, TRIP13, ARHGAP11A, BUB1, TPX2, DEPDC1, CENPA, SHCBP1, SPAG5, DSN1, RUMY1, CDCA5, BUB1B, SGO2,
GINS1, DDIAS, MYBL1, FBXO5, RAD51, PRC1, ADORA2B, CENPH, CKAP2L, KNL1, CDCA8, KIF2C, HASPIN, CCNA2, RAD54B, SGO1, RUMY4, RUMY2, CDK1, DTL, RNASEH2A, RGS20, DSCC1, ERCC6L, ANLN,
SLC35F2, OIP5, PLK4, NDC80, STIL, NUSAP1, NCAPG, CDCA4, CEP55, KNSTRN, RRM2, CGAS, PCOLCE2, ZWINT, KIF20A, PIMREG, KIF11, ZIC5, KIF14, PLK1, NCAPG2, KIF22, CENPO, LIN9, CHEK1,
DBF4, MRGBP, ORC1, DLGAP5, CDCA7, CDC20, MGME1, CKAP2, ECT2, CDCA7L, NEK2, SMC4, PSRC1, LYAR, UBE2T, RUVBL1, CABYR, PRAME, EXO1, RAD54L, CCNB1, E2F8, ZWILCH, EME1, DHFR,
SPC24, GRHPR, FANCI, SMC2, MCM10, HSF2BP, PARPBP, POLQ, MRPL12, KIF18A, ANXA2R, BLM, FIGNL1, PRIM2, TACC3, HYLS1, DLX2, HMGB2, AUNIP, CTPS1, GTSE1, CDC7, KIFC1, TK1, CCNE1,
RFC4, PRIM1, ACOT7, TTK, ALYREF, CENPN, ATIC, ATAD2, TRAIP, GATA2, CCNE2, FAM81A, BUB3, DDX43, OSR2, CIT, TMPO, DTYMK, NCAPD3, MTFR2, RAD18, HENMT1, MCM8, AURKB, TIMM50,
ZIC2, MCM3, CSTF2, RP11-381E24.4, CD109, DNA2, UBE2C, MTHFD1, BCL2L12, AIMP2, CBX3, NEMP1, RDM1, CDCA3, MCM4, RP11-55J15.2, CEP57L1, HOXC10, KIF15, MCOLN2, KIF24, CDC45, ESPL1, CDC25A, PABIR2,
CCNB2, HMX2, JPT1, POLR1E, PTTG1, TEDC2, ATP8B3, UTP14A, MSH2, EZH2, G2E3, NUDT1, MAD2L1, NF2, GEN1, CENPK, KPNA2, TROAP, WDR76, SATB2, PA2G4, CCT5, POLA2, C5orf34, CDC25C,
TRERF1, DKC1, RAD51AP1, RRS1, PCNA, SACK1D, ZNF239, MND1, MRPL37, PPIA, DNAJC9, CCNF, TNNT1, TOP2A, LRFN1, DNMT1, NSUN2, SLC25A43, NEIL3, PDCD2L, HOXC11, PHF19, E2F1, UHRF1, ZNHIT6,
NUP107, E2F7, WDHD1, MRPS12, L3HYPDH, MCM2, ETV5, UCK2, PSMC3IP, PFN1, MRTO4, MICB, OOEP, RHEBL1, ATF5, GBX2, HELLS, RBM24, SIX1, RP11-381E24.1, RFLNB, RUVBL2, PAF1, CENPL, NOP58,
PRMT3, GNL3LP1, USP39, MIX23, BNIP3P11, HMMR, RP11-564D11.3, E2F2, GAS2L3, RFC5, HMX3, BRIP1, RPF2, CDC6, MYBL2, AKT2, UNG, ANP32E, RFC2, DIAPH3, ESX1, FEN1, SRSF2, UBE2S, HAUS8,
WDR75, MCM6, FAM53A, ARHGAP29, FOXO1B, KIF20B, NDE1, NME2, MRPL11, CCDC137, SKA1, BRCA2, LMNB2, FAM216A, CDC25B, DLX1, ZNF887P, ARHGAP19, MED29, KCTD5, NDC1, ZNF367, RPA1, TICRR, NUP85
